Relations of Homo sapiens EID2B in curated interaction databases, through Pathway Commons

EID2B interacts with ARSA (IntAct/BioGRID) [PMID 32296183]; CTNNA3 (IntAct/BioGRID) [PMID 32296183]; EEF1G (IntAct/HPRD) [PMID 16169070]; EID2 (IntAct/HPRD) [PMID 15970276]; EID3 (IntAct) [PMID 15970276]; HDAC1 (IntAct/HPRD) [PMID 15970276]; MAGEA1 (IntAct/BioGRID) [PMID 21364888]; MAGEE1 (IntAct/BioGRID) [PMID 26186194, 28514442, 32296183, 33961781]; MAGEF1 (IntAct/BioGRID) [PMID 21364888]; NDN (IntAct/BioGRID) [PMID 21364888]; POGZ (IntAct/BioGRID) [PMID 32296183]; SHPK (BioGRID) [PMID 26186194]; YPEL3 (BioGRID) [PMID 32296183].